GOBP_FAS_SIGNALING_PATHWAY
Mus musculus, MSigDB 2026.2.Mm, GO biological process

Fas signaling pathway

Exact source: GO:0036337

Members (8):
- Casp8ap2 (caspase 8 associated protein 2)
- Csprs (component of Sp100-rs)
- Faf1 (Fas-associated factor 1)
- Fas (Fas cell surface death receptor)
- Smad5 (SMAD family member 5)
- Sp100 (nuclear antigen Sp100)
- Tmbim1 (transmembrane BAX inhibitor motif containing 1)
- Zdhhc7 (zinc finger, DHHC domain containing 7)
